Organism: Mus musculus
Source: TransmiR v3, ChIP-seq

Level 1: binding at a predicted promoter (3):
mmu-mir-3535, mmu-mir-6236, mmu-mir-101c

Level 2: binding at a promoter supported by high-throughput data (2):
mmu-mir-664, mmu-mir-877

Transcription factor: Cry1 (cryptochrome circadian regulator 1)
